Organism: Caenorhabditis elegans
Source: WormBase anatomy annotations

Genes expressed here (1):
- egl-17 (uncharacterized protein): WBPaper00003579

Structure: PChR
Hypodermal cell of postcloacal sensilla in male
Identifier: WBbt:0004391
Parent terms: is a hypodermal cell; part of cloacal ganglion; part of postcloacal sensillum right
